# ZBED5-AS1

Organism: Homo sapiens
Source: Enrichr library lncHUB lncRNA Co-Expression
Set type: genes whose expression correlates most with the named gene across public RNA-seq samples
Resource: https://amp.pharm.mssm.edu/lnchub/

Genes (100):
ABHD10, ABHD14A, ABHD14B, ACAA1, ACAD10, ANKRD13C-DT, ATP5PD, C10orf143, C11orf52, C11orf71, CCDC159, CCDC28A, CDPF1, CNPPD1, COA3, COPRS, COQ4, COQ5, CYB5D2, DGCR6L, DHRS12, DNAJC28, DNAJC30, DRC4, ECI1,
EIF4EBP3, ELAC1, EMC3, EPHX2, FAM227B, FBXL9P, FMC1, GATD3, GATD3B, GHDC, GSTZ1, HEXIM2, HIBADH, HINT2, HMGCL, HSD17B8, HSPB2-C11orf52, IDNK, IMMP2L, ISCA2, IVD, JMJD8, LDHD, LURAP1, LYPLAL1,
LYRM9, MAPDA, MED11, METTL23, METTL25B, MRPL40, MRPS33, MTFR1L, NAGLU, NDUFA5, NDUFAF3, NDUFB2, NICN1, NSMCE1, OCEL1, PARK7, PEBP1, PEX11G, PEX39, PIGH, PIGP, PIGV, PNPLA4, PTGR2, RAB17,
SCRN2, SDSL, SIRT3, SLC25A11, SLC5A2, SMDT1, SMPD1, SPACA9, SPAG7, STK16, SUOX, SURF1, TCTA, TEX264, THNSL2, TMEM115, TMEM219, TMEM42, TMEM60, TXN2, ZC2HC1C, ZCWPW1, ZMAT5, ZMYND12, ZNF19
